Natural Treg (nTreg), Stomach, Gastric Cancer
Homo sapiens, CellMarker 2.0

Papers: The effects of TNF-α/TNFR2 in regulatory T cells on the microenvironment and progression of gastric cancer. International journal of cancer 2021 (PMID 34766338)
Tissue: Stomach
Condition: Gastric Cancer

Marker genes (1):
- IKZF2 (IKAROS family zinc finger 2): experiment (PMID 34766338)
